Organism: Mus musculus
Source: Alliance of Genome Resources disease annotations
Evidence codes: IEA electronic annotation

Associated genes (1):
- Gmppb (GDP-mannose pyrophosphorylase B): implicated via orthology, IEA based on GMPPB (Hsa)

Disease: congenital muscular dystrophy-dystroglycanopathy type A14
A congenital muscular dystrophy-dystroglycanopathy type A that has material basis in homozygous or compound heterozygous mutation in in GMPPB on 3p21.31.
Identifier: DOID:0111233
Synonyms: congenital muscular dystrophy-dystroglycanopathy A14; congenital muscular dystrophy-dystroglycanopathy with brain and eye anomalies type A14; MDDGA14; muscular dystrophy-dystroglycanopathy (congenital with brain and eye anomalies), Type A, 14; Walker-Warburg syndrome or muscle-eye-brain disease, GMPPB-related
Parent terms: is a congenital muscular dystrophy-dystroglycanopathy type A
